# PMC10299070__F3

Organism: Homo sapiens
Source: Harmonizome dataset PFOCR Pathway Figure Associations 2024
Set type: pathway
Association: protein-pathway associations extracted from figures in published literature
Measurement: association by literature curation

Core pathways involved in development of Peyronie’s disease and their interrelationships (Pathway Figure Optical Character Recognition, )

Genes (13):
- DKK1 (dickkopf Wnt signaling pathway inhibitor 1)
- IGF1 (insulin like growth factor 1)
- NR4A1 (nuclear receptor subfamily 4 group A member 1)
- PTCH1 (patched 1)
- RHOA (ras homolog family member A)
- SERPINE1 (serpin family E member 1)
- SFRP1 (secreted frizzled related protein 1)
- SHH (sonic hedgehog signaling molecule)
- SMAD2 (SMAD family member 2)
- SMAD3 (SMAD family member 3)
- SMAD4 (SMAD family member 4)
- SMAD7 (SMAD family member 7)
- SMO (smoothened, frizzled class receptor)

Study: PMC10299070
Link: https://pfocr.wikipathways.org/figures/PMC10299070__F3.html
